Set: Abnormal Erythroid Progenitor Cell Morphology MP:0008801
Species: Mus musculus
Database: Enrichr library MGI Mammalian Phenotype Level 4 2024
Set type: genes associated with a phenotype
Resource: http://www.informatics.jax.org/

Genes (10):
Gata1, Ikzf1, Kit, Nckap1l, Osmr, Rnh1, Runx1, Sp3, Tal1, Tmcc2
